# Oligodendroglioma_CNS - Brain (MMHCC)_GSE2223

Organism: Homo sapiens
Source: Harmonizome dataset GEO Signatures of Differentially Expressed Genes for Diseases
Set type: disease perturbation
Association: gene-disease associations by differential expression of gene following disease perturbation
Measurement: gene expression by microarray

Increased expression (300):
ORC5, PDZK1IP1, RAB27B, EEF2, JUP, HK1, FOXA1, SEPTIN6, ENSA, CSAD, NOC3L, MUC6, FBP1, NDUFS6, C22orf15, CPM, MXD4, POLE, GPR180, TTC9B, SFXN1, TSPAN15, RPL30, TAFA2, CXCR2,
ALDH1B1, MKNK1, HEXB, GJB5, DYNLRB1, COL5A1, TCP11L2, VSTM2L, ARHGEF12, NAPB, NUS1, NPPA, NPPB, TEX2, PKD2L1, MAPK15, SYN1, SLC11A2, AP3M1, ARHGAP45, FEM1A, SCYL2, DMBT1, CFAP263, MBNL1,
CCDC167, GLS2, CFLAR, TMEM127, MRE11, SFR1, COPS3, TOX4, SRPK1, DCAF10, PROS1, PAPOLG, FAM234B, LOC100506100, TMEM69, TOGARAM1, ACVR1C, ZP2, NBN, GNPAT, KCNN1, JSRP1, SFRP4, MOXD1, ANKRA2,
DCAF7, APOLD1, C1D, TRIM9, MRPL9, B4GALT3, FAS, DPP10, BIN1, TINAG, SNCB, RORA, ATP2B3, CITED1, SEC14L3, GRIA4, STAT3, SHH, FLNC, LGALS7B, PIP4P1, PKP4, FEN1, AP3M2, NCOA3,
VPREB1, VPS37A, GMPR, FGF2, TLE4, LGR4, CPXM1, SORBS3, LINC00528, GIMAP7, MEF2C, PCNX2, SCGN, PPP1R3E, DZANK1, IDS, GSTO1, PAPOLA, ADAM9, RDM1, ZBTB39, PRKD3, HGS, LRRN1, MRPL39,
COL8A1, BUB1B, PHC1, SLIT2, SUDS3, PDHB, SULF1, CA3, LGTN, ASRGL1, ACE, TMX1, MX1, ITPKB, YWHAG, RHOH, HTRA1, INPP5D, SERPINB6, KTN1, ULK2, OGFOD2, USP24, PTPN11, IFT122,
YPEL3, CDC42BPA, LAIR2, ELOVL5, EML2, CDH11, FUZ, RGS2, LCK, YWHAE, CXCR5, STUM, RANBP9, GRIK1, SSTR3, PRDM5, GPIHBP1, RAB26, CALB1, VPS37B, UCK2, INPP5J, IMPG1, TUBB3, MTHFD2L,
RBP2, CAPN2, FANCG, TMEM47, RUFY2, WSB1, ASH2L, SRA1, FLT3, SMARCC2, PANK1, P3H2, CHAC2, CD40, LYZL2, SLC26A1, B4GALNT4, MIA2, HIC1, RTN4, KCNN2, TLR9, TRIM6, ZNF212, CD40LG,
VCL, UBE2J2, SMARCD2, ZFP37, CNN1, LOC647323, MCMBP, PNLIPRP3, SYT4, GALT, LTBP3, RPL18A, PLG, CTF1, OR2L13, EPHB2, LHFPL5, ADGRE1, PHRF1, MPV17, SLC39A14, H1-10, WBP2NL, MRPL43, CLCN5,
RNF112, CTBP2, PNISR, YTHDF3, KIF3A, DNAI1, FAAP100, KLF6, PDE9A, COXFA4L2, RPUSD4, ABCF1, ADIPOR1, SKA2, IRF6, SEC22A, EPHA7, FAM107A, MAGI1, METAP2, RORB, TM4SF20, ELOF1, MKI67, CINP,
RP9, ELOVL6, BATF, MSH3, KHDC4, FNTB, UAP1L1, KLHL17, NOP58, PPP1R7, HHAT, CEP57, LOC441052, LIG4, KIF18A, GLYR1, NRP2, SON, DNAJC13, IMP4, PCNP, STON2, SPAG1, ADAMTS3, DNAJC17,
PGLYRP1, BNC2, PPID, IHH, MED27, SEC61A2, SEMA4A, ATP10B, THBS4, GEMIN8, SLC4A8, EEF1D, CRYBG1, DIP2A, NEK6, TSPOAP1, SRP19, PSMC3IP, NUDCD2, ABLIM1, CSPP1, GGNBP1, PDE6A, CD180, EIF4B

Decreased expression (300):
ACP6, LINC00115, ZNF568, GAPDH, NDUFA12, TIGD1, PPP6C, CHD1, UBE2Q2, SUPT6H, CTSD, CLASP1, ASAH1, UBE2Q1, XRN1, USP39, YLPM1, FLRT3, SIT1, MEGF11, NQO2, FN1, YIPF2, KLHL9, CALCB,
SERPINB3, EXOC6B, TMCC2, DDR2, CRBN, HRH1, RHOF, IGSF5, CMTM6, CCM2, POMP, NDUFA10, ZNF235, C1orf52, PUM3, LIFR, ICAM5, GANAB, SH2D3C, TCP11L1, API5, HMGA1, LETMD1, NDUFAF2, AQP8,
IL18R1, FSD2, JPT2, RWDD2A, EIF2B1, FIGNL1, PHF7, THAP2, RCAN1, GIGYF1, PIAS4, CRYBG2, HACD1, VIPR2, MPZL2, PPP2R2B, ARMCX4, STAG2, C19orf25, ACOT8, TMED3, YIPF5, PRUNE1, BCL11A, APOB,
B3GNT8, KIF5C, MYNN, CALML5, WARS2, DOLK, TPD52, MTAP, ECH1, CLCN7, SENP6, NOD2, TTC6, KLF1, ITGA11, SRR, IRF2, SNX27, SNX13, TACC1, DLST, RNF17, TMEM179, LMLN, BTF3L4,
NOD1, CYRIA, FMO2, PDCD1, UBA6, NAA30, PSMD7, NMRK1, NPR3, HMGA2, HMBS, EGLN1, SOX6, TH, PHKA1, ARMC10, RBM8A, EFCAB6, EN1, WNT4, CDH22, RB1CC1, DGUOK, BCL6B, MRPS15,
CIBAR1, CETN2, ENO3, ADORA1, VAV1, CASP3, MRPL48, TSFM, FANCD2, UTP14A, HSP90AB6P, P2RY1, LRRFIP1, AHCTF1, NDUFB7, TEP1, PHF20L1, THAP11, NDUFS7, FUT3, ZNF516, MICALL1, SRSF2, DDX47, ELAVL2,
SOX11, GFM2, CA13, NEDD8, GCN1, ST13, MS4A15, DUSP16, SECISBP2, SBK1, RAN, FRMD4A, ASAP1-IT1, ETFB, STX3, BCL2L12, SLITRK3, DNAJB1, LIX1L, GPR174, ZBTB38, UBE2D2, BIN3, GJC1, RASGRP1,
LYRM2, VSTM4, SPEM1, PTCD1, SPAG16, RBM17, BTBD6, GBP6, DNAJA3, SLC38A10, SERP1, PTPN2, SELENOF, SLC25A1, DNAJC16, CAVIN2, NUDCD3, WWOX, NSFL1C, MIS12, SLC6A6, UTP15, GOLM1, FCN1, REV1,
SHOC2, ISY1, SPP1, DCTN6, GTF2A1, MUCL3, GOLGA7B, VAC14, SMG6, COL6A3, PLAA, PLK4, RPS15A, GASK1B, NPTN, SPTBN5, TNF, MARK1, GMDS, GATA3, ZNF714, C1orf198, TCOF1, PCDHB19P, SSPOP,
SH2B3, LYSMD2, PIWIL1, CSF2, AQP4, PSME3IP1, TCEA3, MRPS11, UBTF, CMPK1, FAM76A, GLG1, SELENOT, ZNF367, UGDH, NCOR2, GNRH1, SPTLC2, CYP4B1, BDH1, RBP3, PTGER3, SLC6A17, COX6B1, LIPT1,
ZNF365, STOM, GUCY1A1, BLTP3B, NLRP9, EEFSEC, GALP, SCTR, KLHDC4, ACTR3B, LRRC8B, PRPF8, PRINS, VIRMA, TMEM25, TIMM13, PTPN22, PPP1R13L, PIAS2, EIF5, TOR2A, ILRUN, CRYM, NXF1, SYT5,
ACTR1B, TIPIN, H2AZ2, FGFR3, CHMP7, SETMAR, GABRP, PDLIM1, SLC50A1, GNL3, AP1S3, PALS2, SNX3, KHSRP, LALBA, PER3, MYCBPAP, LOC340107, SMAD5, CCNT2, BEX3, ABCC4, DPP8, DENND2B, RHEB

Study: GSE2223
Link: http://www.ncbi.nlm.nih.gov/geo/query/acc.cgi?acc=GSE2223
